Transcription factor: ZNF138 (zinc finger protein 138)
Species: Homo sapiens
Database: ChEA3 tissue library, liver
Content: genes co-expressed with the factor in samples of this tissue

Co-expressed genes (300):
ZNF107, RP11-88E18.1, PGR, PRLR, HNRNPA1P14, RP11-557C9.1, CTD-2046J7.1, TNRC18P1, ZNF92, NKAIN1, HCAR1, ITIH6, CST9, GPR139, RP11-16O13.1, RP11-575N15.1, CTD-2008P7.6, BRIX1P1, SDK2, TESMIN, TRPS1, DACH1, PXDNL, GATA3, RGS22,
TPSG1, ESR1, NUFIP2, RP11-124L9.2, WASF5P, SLC25A39P1, ZNF610, FAM222B, GRAMD4P8, ELAPOR1, ERBB4, BPTF, ZNF808, NHLH2, CHCHD3P1, TBC1D9, HOXB13, ZNF473, SLC39A6, ZNF83, ARSG, PPM1D, RAD17P1, MYB, ZNF701,
ZNF766, IRX5, PROB1, DPRXP4, HIVEP3, PHF21B, INPP4B, PRR36, BCAS3, RIMS1, THSD4, RP11-1264N5.1, AC012513.4, ZNF253, SEPHS1P1, ALMS1, AC004813.1, PRR12, ARID2, ARHGEF38, SRGAP1, ZNF415P1, TEFM, ARHGAP35, ZNF708,
PRKACB, PCDHGB8P, MED13L, GUSBP3, ZMYND8, GSTCD, ZNF91, TEAD2, ZNF480, MRTFB, CASZ1, VWA2, ZNF680P1, KMT2C, PIK3R3, ZNF443, REPS2, FRYL, VAV3, SYTL2, ATAD5, ADCY1, C1QBPP2, NSD3, PHF12,
POTEI, MED13, BLTP2, KB-1562D12.2, ZNF611, AL136097.1, PCDHGA5, RP11-115D7.3, ZNF273, BRWD1, ZNF737, RP11-124L9.1, CRLF3, CELSR2, SYCP2, MYO6, LA16C-431H6.6, ANKRD36, SPDEF, ARHGAP8, ZNF528, RP11-436M15.1, PREX1, AC073333.1, EVL,
NCKAP5, RP11-486B10.4, EFCAB7, ABO, PNRC2, CTPS2, ZNF431, COA1, RP11-269G24.8, LATS1, ZNF525, PROCA1, ZNF100, ZNF836, ZNF43, PPIP5K2, RP11-376N17.4, SRPK2, RP11-311D14.1, USP17L19, TPO, SMAD2, ZFP82, APPBP2, AC017081.1,
AC017081.3, ARFGEF3, SPDYE16, SPDYE3, GRPR, GAMTP2, MPPED2, RSKR, UBN2, RHOH, AL133244.1, ZNF254, FBXL20, HAUS3, NLK, ZNF551, TRAF4, ZNF260, ORC4, ZNF595, DCAF16, ANKRD50, ZNF555, PCDHGB1, NAALADL2,
SERTAD4, KLF8, LRGUK, ADGRV1, TULP4, POTEKP, SSH2, STRBP, NIPBL, CBX1P2, SUPT6H, SYAP1, FTH1P2, PCDHGB9P, LRBA, CPLANE1, AC006449.1, AC006449.2, ZNF736, CRACR2A, RASEF, TFAP2A, ESCO1, MTCYBP28, NUP155,
HNRNPA3P11, BCL2, ANKRD30B, RP11-823P9.3, OR4C5, ZNF829, COIL, AVL9, RAPGEF6, FGF7P1, ZNF791, ZNF799, GAB1, CDK12, ANKRD36B, ATF7IP, CAPN13, RP11-497H16.5, NXPH1, ZNF117, RPS6KB1, MTF2, SHPRH, FAM106DP, RP11-589F5.4,
POFUT3, PCDHA9, ZNF567, ZNF440, ZNF644, ZNF17, TLK2, RABEP1, GOSR1, TET2, LRRFIP1P1, MED1, KRABD5, PRDM2, TANC2, MAK, AL121578.5, AF111168.1, ZNF609, MBD5, CHD7, MRPL42, RP11-483E23.2, ANKRD30A, RP11-578F21.4,
GARIN3P1, ZNF347, ZFP62, THAP6, SPICE1, PRPF40A, TMEM116, HS6ST3, OR2W6P, C6orf163, ZFHX2, RP11-2G17.1, ZCCHC4, PKNOX2, RP11-255H23.2, NSRP1, IKBKB, METTL2B, ZNF8, ZNF283, ASTN2, ZNF484, ZNF626, GLRA3, PTGER3,
GREB1L, RP11-437B10.1, RP11-98J23.1, TMED8, SRSF10, ZNF880, DCDC2B, MAGI3, ZSCAN16, HNRNPA3P7, AL023875.1, ZSCAN26, SENP6, PACRGL, MOSPD2, ZNF714, CH17-64J14.4, DNAH14, LLNLR-304A6.2, RP11-560O20.1, ZNF85, CBLL1, SRP72P2, NOL11, MLLT6
